microRNA: rno-miR-338-5p
Species: Rattus norvegicus
Database: miRDB v6.0
Method: targets predicted by MirTarget, scored from 50 to 100; a score above 80 is most likely real

Predicted targets, score 80 to 90 (89):
Nxf1, Pdik1l, R3hdm2, Dmc1, Rab6b, Csgalnact2, Nxph1, Abcd3, Id1, Marchf6, Plekhh1, Ensa, Runx2, F2rl3, Ntf3, Cntn4, Cdca2, Creb3l1, Kif18a, Ate1, Scn2a, Pex7, Zfand5, Slc2a2, Vom2r31,
Arih1, Lnx1, Tmem168, Tslig2, Sumo2, Cdc42ep3, 9330159F19Rikl, Atp2c1, Chac2, Gria2, Paip2, Tshz3, Fam174a, Bicd2, L2hgdh, Pja2, Esf1, Abtb2, Slf1, Ppp2r5a, Papss1, Ebf3, Itgb2, Cnr1, Txndc11,
Lrp1, Gcnt2, Arhgap12, Acsl6, Vps33b, Dyrk1b, Ythdc1, Nck2, Bach2, Syap1, Ccdc126, Cdk17, Ptprm, Fem1c, Creb3l2, Rabl2, Lats1, Hmgn2, Nelfa, Atp6v1c1, Pik3ca, Six1, Vkorc1l1, Camta1, Ehf,
Exo1, Odf2l, Cul3, Ring1, Nabp1, Aak1, Dynlt2b, Mettl15, Wipf1, Ythdf3, Arl13b, Abi1, Cirbp, Atrn

Predicted targets, score 90 to 100 (58):
- Ackr3 (atypical chemokine receptor 3)
- Adm (adrenomedullin)
- Ahr (aryl hydrocarbon receptor)
- Ankrd12 (ankyrin repeat domain 12)
- Anks1b (ankyrin repeat and sterile alpha motif domain containing 1B)
- Ap1b1 (adaptor related protein complex 1 subunit beta 1)
- Atad2 (ATPase family, AAA domain containing 2)
- Atosa (atos homolog A)
- Azin1 (antizyme inhibitor 1)
- Bet1 (Bet1 golgi vesicular membrane trafficking protein)
- C2h1orf52 (similar to human chromosome 1 open reading frame 52)
- Ccnc (cyclin C)
- Csmd1 (CUB and Sushi multiple domains 1)
- Cul2 (cullin 2)
- Dagla (diacylglycerol lipase, alpha)
- Dnajc6 (DnaJ heat shock protein family (Hsp40) member C6)
- Ets1 (ETS proto-oncogene 1, transcription factor)
- Gdi2 (GDP dissociation inhibitor 2)
- Gtpbp2 (GTP binding protein 2)
- H3f3b (H3.3 histone B)
- Hcfc1 (host cell factor C1)
- Hivep1 (HIVEP zinc finger 1)
- Irf6 (interferon regulatory factor 6)
- Kctd15 (potassium channel tetramerization domain containing 15)
- Kdm4b (lysine demethylase 4B)
- Ldb2 (LIM domain binding 2)
- Lmna (lamin A/C)
- Lrrcc1 (leucine rich repeat and coiled-coil centrosomal protein 1)
- Magi3 (membrane associated guanylate kinase, WW and PDZ domain containing 3)
- Mkks (MKKS centrosomal shuttling protein)
- Mnx1 (motor neuron and pancreas homeobox 1)
- Npat (nuclear protein, co-activator of histone transcription)
- Nr1d1 (nuclear receptor subfamily 1, group D, member 1)
- Osbpl8 (oxysterol binding protein-like 8)
- Pak1ip1 (PAK1 interacting protein 1)
- Pcdh20 (protocadherin 20)
- Plscr1 (phospholipid scramblase 1)
- Ppp6r3 (protein phosphatase 6, regulatory subunit 3)
- Rab1a (RAB1A, member RAS oncogene family)
- Rab28 (RAB28, member RAS oncogene family)
- Rheb (Ras homolog, mTORC1 binding)
- Rnf138 (ring finger protein 138)
- Sec63 (SEC63 protein translocation regulator)
- Sema3c (semaphorin 3C)
- Sim1 (SIM bHLH transcription factor 1)
- Slit2 (slit guidance ligand 2)
- Slit3 (slit guidance ligand 3)
- Smpd3 (sphingomyelin phosphodiesterase 3)
- Sos2 (SOS Ras/Rho guanine nucleotide exchange factor 2)
- Spry2 (sprouty RTK signaling antagonist 2)
- Syvn1 (synoviolin 1)
- Tec (tec protein tyrosine kinase)
- Tenm3 (teneurin transmembrane protein 3)
- Tm9sf2 (transmembrane 9 superfamily member 2)
- Tnpo1 (transportin 1)
- Tob1 (transducer of ErbB-2.1)
- Trpc1 (transient receptor potential cation channel, subfamily C, member 1)
- Tut4 (terminal uridylyl transferase 4)

Transcript models since retired from RefSeq, score 80 or more (2):
NM_001107035, NM_053738
